Gene list: peripartum
Species: Homo sapiens
Database: Harmonizome dataset GeneRIF Biological Term Annotations
Set type: biological term
Association: gene-biological term associations from literature-supported statements describing functions of genes
Measurement: association by literature curation

Genes (7):
- PRL (prolactin)
- MAOA (monoamine oxidase A)
- COMT (catechol-O-methyltransferase)
- SLC6A4 (solute carrier family 6 member 4)
- CHRM2 (cholinergic receptor muscarinic 2)
- MIR146A (microRNA 146a)
- ADRB1 (adrenoceptor beta 1)
